Organism: Homo sapiens
Source: Enrichr library BioPlex 2017
Set type: proteins that physically interact with the named protein or belong to its complex
Resource: http://bioplex.hms.harvard.edu/

Genes (13):
- HNRNPDL (heterogeneous nuclear ribonucleoprotein D like)
- MRPL10 (mitochondrial ribosomal protein L10)
- MRPL12 (mitochondrial ribosomal protein L12)
- MRPL28 (mitochondrial ribosomal protein L28)
- MRPL39 (mitochondrial ribosomal protein L39)
- MRPL4 (mitochondrial ribosomal protein L4)
- MRPL41 (mitochondrial ribosomal protein L41)
- MRPL42 (mitochondrial ribosomal protein L42)
- MRPL47 (mitochondrial ribosomal protein L47)
- MRPL50 (mitochondrial ribosomal protein L50)
- MRPS30 (mitochondrial ribosomal protein S30)
- RPS8 (ribosomal protein S8)
- ZC3H3 (zinc finger CCCH-type containing 3)

Gene set: MRPL19
